GO term: positive regulation of chemokine production
Species: Mus musculus
Database: Gene Ontology annotations
Description: Any process that activates or increases the frequency, rate, or extent of chemokine production.
Identifier: GO:0032722
Synonyms: up regulation of chemokine production; up-regulation of chemokine production; upregulation of chemokine production
Parent terms: is a positive regulation of cytokine production; is a regulation of chemokine production
Regulates: positively regulates chemokine production
Child terms with annotated genes: positive regulation of fractalkine production (1); positive regulation of monocyte chemotactic protein-1 production (20); positive regulation of macrophage inflammatory protein 1 alpha production (3); positive regulation of chemokine (C-C motif) ligand 5 production (6); positive regulation of chemokine (C-C motif) ligand 1 production (1); positive regulation of IP-10 production (2); positive regulation of chemokine (C-C motif) ligand 20 production (1); positive regulation of chemokine (C-X-C motif) ligand 1 production (5); positive regulation of chemokine (C-X-C motif) ligand 2 production (16)
Aspect: biological process
Evidence codes: IBA biological aspect of ancestor; IDA direct assay; IEA electronic annotation; IGI genetic interaction; IMP mutant phenotype; ISO sequence orthology; ISS sequence or structural similarity

Genes annotated directly (32):
- Il4ra (interleukin 4 receptor, alpha): involved in, IMP PMID:19841166
- Ifng (interferon gamma): acts upstream of or within, IDA PMID:12925700; IMP PMID:12925700 | involved in, ISO
- Tlr4 (toll-like receptor 4): involved in, IDA PMID:15356140; IEA; ISO
- Adora2b (adenosine A2b receptor): acts upstream of or within, IMP PMID:18559975
- Il1rl1 (interleukin 1 receptor-like 1): involved in, IMP PMID:19841166
- Il33 (interleukin 33): involved in, IDA PMID:19841166; IEA; ISO
- Ripk2 (receptor (TNFRSF)-interacting serine-threonine kinase 2): acts upstream of or within, IMP (positively regulates chemokine production) PMID:11894098
- Chia1 (chitinase, acidic 1): involved in, ISS; ISO
- Lgals9 (lectin, galactose binding, soluble 9): involved in, IMP (occurs in lung; occurs in spleen; occurs in macrophage; happens during positive regulation of defense response to bacterium; has input Cxcl2) PMID:20937702
- Pycard (PYD and CARD domain containing): involved in, IMP PMID:21487011; IEA; ISO
- Il4 (interleukin 4): involved in, IDA PMID:9013979
- Lbp (lipopolysaccharide binding protein): acts upstream of or within, IMP PMID:12055258
- Ager (advanced glycosylation end product-specific receptor): involved in, IGI with UniProtKB:P05067 (occurs in brain; has input Ccl2) PMID:22406537
- Tnfsf4 (tumor necrosis factor (ligand) superfamily, member 4): involved in, IMP (has input Ccl11) PMID:12355440
- Card9 (caspase recruitment domain family, member 9): involved in, IMP PMID:24470469; IMP PMID:25621893
- Ticam1 (TIR domain containing adaptor molecule 1): acts upstream of or within, IGI with Myd88 (positively regulates chemokine production) PMID:12855817; IMP (positively regulates chemokine production) PMID:12855817
- Ffar3 (free fatty acid receptor 3): involved in, IMP PMID:23665276
- Eif2ak2 (eukaryotic translation initiation factor 2-alpha kinase 2): involved in, IMP PMID:20038207
- Tlr2 (toll-like receptor 2): acts upstream of or within, IMP (positively regulates chemokine production) PMID:16239543 | involved in, ISO
- Tlr3 (toll-like receptor 3): acts upstream of or within, IMP (positively regulates chemokine production) PMID:12855817 | involved in, IEA; ISO
- Havcr2 (hepatitis A virus cellular receptor 2): involved in, IMP (occurs in lung; occurs in spleen; occurs in macrophage; happens during positive regulation of defense response to bacterium; has input Cxcl2) PMID:20937702
- Mrgprb2 (MAS-related GPR, member B2): involved in, IDA PMID:30686732
- Mcoln2 (mucolipin 2): acts upstream of or within, IMP (occurs in macrophage) PMID:26432893
- Selenok (selenoprotein K): involved in, IMP (happens during positive regulation of defense response to virus by host; has input Cxcl1; happens during regulation of calcium-mediated signaling) PMID:21220695
- Egr1 (early growth response 1): involved in, IMP PMID:11100120
- Hmgb1 (high mobility group box 1): involved in, IEA
- Tslp (thymic stromal lymphopoietin): involved in, IBA; ISO
- Aire (autoimmune regulator): involved in, IMP PMID:19923453
- Il1b (interleukin 1 beta): acts upstream of or within, IDA PMID:12925700
- Ffar2 (free fatty acid receptor 2): involved in, IMP PMID:23665276
- Myd88 (myeloid differentiation primary response gene 88): acts upstream of or within, IGI with Ticam1 (positively regulates chemokine production) PMID:12855817
- F2rl1 (F2R like trypsin receptor 1): involved in, IDA PMID:19494303; IEA; ISO

Genes annotated directly: involved in, IEA; ISO (12):
Adam17 Aif1 Alox8 Cd74 Csf1r Hc Il7 Lpl Tlr7 Tlr9 Tnf Wnt5a

Genes annotated directly: involved in, ISO (12):
Il6ra Mapk9 Chil3 AI182371 Il6 Chil4 Chil6 Chil5 P2ry2 Defb25 Il18 App

Further genes annotated to more specific terms (32):
- Postn (periostin, osteoblast specific factor)
- Trim32 (tripartite motif-containing 32)
- Tgfb1 (transforming growth factor, beta 1)
- Tirap (toll-interleukin 1 receptor (TIR) domain-containing adaptor protein)
- Ccn1 (cellular communication network factor 1)
- Adcyap1 (adenylate cyclase activating polypeptide 1)
- Trpv4 (transient receptor potential cation channel, subfamily V, member 4)
- Oas3 (2'-5' oligoadenylate synthetase 3)
- Hdac1 (histone deacetylase 1)
- Oas1h (2'-5' oligoadenylate synthetase 1H)
- Lrp1 (low density lipoprotein receptor-related protein 1)
- Oas1f (2'-5' oligoadenylate synthetase 1F)
- Oas1c (2'-5' oligoadenylate synthetase 1C)
- Oas1a (2'-5' oligoadenylate synthetase 1A)
- Ticam2 (TIR domain containing adaptor molecule 2)
- Mif (macrophage migration inhibitory factor (glycosylation-inhibiting factor))
- Il17f (interleukin 17F)
- Cd84 (CD84 antigen)
- Syk (spleen tyrosine kinase)
- Adipoq (adiponectin, C1Q and collagen domain containing)
- Ccl5 (C-C motif chemokine ligand 5)
- Oas1e (2'-5' oligoadenylate synthetase 1E)
- Oas1d (2'-5' oligoadenylate synthetase 1D)
- Clec7a (C-type lectin domain family 7, member a)
- Mbp (myelin basic protein)
- Twist1 (twist basic helix-loop-helix transcription factor 1)
- Mavs (mitochondrial antiviral signaling protein)
- Il17a (interleukin 17A)
- Camp (cathelicidin antimicrobial peptide)
- Il17ra (interleukin 17 receptor A)
- Dhx35 (DEAH-box helicase 35)
- Nod2 (nucleotide-binding oligomerization domain containing 2)
